Organism: Drosophila melanogaster
Source: FlyEnrichr library KEGG 2019
Set type: genes taking part in a curated pathway

Genes (24):
Agps, bbc, CG11425, CG11426, CG11437, CG11438, CG14507, CG3009, CG30503, CG33116, CG43345, CG7149, GIIIspla2, GXIVsPLA2, iPLA2-VIA, laza, Lis-1, LPCAT, Paf-AHalpha, Pld, Pld3, sPLA2, wun, wun2

Gene set: Ether lipid metabolism
